LINC00165
Homo sapiens, Enrichr library lncHUB lncRNA Co-Expression

Set type: genes whose expression correlates most with the named gene across public RNA-seq samples
Resource: https://amp.pharm.mssm.edu/lnchub/

Genes (100):
- ADGRF4 (adhesion G protein-coupled receptor F4)
- ALOX12B (arachidonate 12-lipoxygenase, 12R type)
- ALOXE3 (arachidonate epidermal lipoxygenase 3)
- ANXA8 (annexin A8)
- ANXA8L1 (annexin A8 like 1)
- ARPC5L (actin related protein 2/3 complex subunit 5 like)
- BAK1 (BCL2 antagonist/killer 1)
- BNC1 (basonuclin zinc finger protein 1)
- C11orf91 (chromosome 11 open reading frame 91)
- CARD17P (caspase recruitment domain family member 17, pseudogene)
- CDH3 (cadherin 3)
- CENPP (centromere protein P)
- CERS3 (ceramide synthase 3)
- CLMB (calcimembrin)
- CLTB (clathrin light chain B)
- COL17A1 (collagen type XVII alpha 1 chain)
- DEFB103A (defensin beta 103A)
- DEFB103B (defensin beta 103B)
- DUSP7 (dual specificity phosphatase 7)
- EPGN (epithelial mitogen)
- FAM25A (family with sequence similarity 25 member A)
- FAM25C (family with sequence similarity 25 member C)
- FAM25G (family with sequence similarity 25 member G)
- FGFBP1 (fibroblast growth factor binding protein 1)
- FOSL1 (FOS like 1, AP-1 transcription factor subunit)
- FSCN1 (fascin actin-bundling protein 1)
- GJB2 (gap junction protein beta 2)
- GJB3 (gap junction protein beta 3)
- GJB5 (gap junction protein beta 5)
- GJB6 (gap junction protein beta 6)
- GNA15 (G protein subunit alpha 15)
- GSDMC (gasdermin C)
- HES2 (hes family bHLH transcription factor 2)
- HRAS (HRas proto-oncogene, GTPase)
- IFFO2 (intermediate filament family orphan 2)
- IL20RB (interleukin 20 receptor subunit beta)
- IL36RN (interleukin 36 receptor antagonist)
- IL38 (interleukin 38)
- IPPK (inositol-pentakisphosphate 2-kinase)
- IVL (involucrin)
- KCTD11 (potassium channel tetramerization domain containing 11)
- KLC3 (kinesin light chain 3)
- KLK10 (kallikrein related peptidase 10)
- KLK8 (kallikrein related peptidase 8)
- KRT14 (keratin 14)
- KRT16 (keratin 16)
- KRT17 (keratin 17)
- KRT6A (keratin 6A)
- KRT6B (keratin 6B)
- KRT6C (keratin 6C)
- KRT75 (keratin 75)
- KRTDAP (keratinocyte differentiation associated protein)
- LCE3D (late cornified envelope 3D)
- LCE3E (late cornified envelope 3E)
- LYPD5 (LY6/PLAUR domain containing 5)
- MAP7D1 (MAP7 domain containing 1)
- MEAK7 (MTOR associated protein MEAK7)
- MICALL1 (MICAL like 1)
- NIPAL4 (NIPA like domain containing 4)
- NOD2 (nucleotide binding oligomerization domain containing 2)
- PANX1 (pannexin 1)
- PKP3 (plakophilin 3)
- PLA2G4E (phospholipase A2 group IVE)
- PLD2 (phospholipase D2)
- PLD4 (phospholipase D family member 4)
- PLEKHG5 (pleckstrin homology and RhoGEF domain containing G5)
- PLSCR3 (phospholipid scramblase 3)
- PPP1R13L (protein phosphatase 1 regulatory subunit 13 like)
- PPP4R1 (protein phosphatase 4 regulatory subunit 1)
- RHOD (ras homolog family member D)
- RIN1 (Ras and Rab interactor 1)
- RNASE7 (ribonuclease A family member 7)
- RPS6KA4 (ribosomal protein S6 kinase A4)
- S100A16 (S100 calcium binding protein A16)
- S100A2 (S100 calcium binding protein A2)
- SACK1A (scaffolding CK1 anchoring protein A)
- SACK1G (scaffolding CK1 anchoring protein G)
- SBSN (suprabasin)
- SDR9C7 (short chain dehydrogenase/reductase family 9C member 7)
- SERPINB5 (serpin family B member 5)
- SFN (stratifin)
- SH2D5 (SH2 domain containing 5)
- SLC10A6 (solute carrier family 10 member 6)
- SMCO2 (single-pass membrane protein with coiled-coil domains 2)
- SOX15 (SRY-box transcription factor 15)
- SPRR1A (small proline rich protein 1A)
- SPRR1B (small proline rich protein 1B)
- SPRR2A (small proline rich protein 2A)
- SPRR2B (small proline rich protein 2B)
- SPRR2D (small proline rich protein 2D)
- SPRR2E (small proline rich protein 2E)
- SPRR2G (small proline rich protein 2G)
- SPRR5 (small proline rich protein 5)
- TENM2 (teneurin transmembrane protein 2)
- TGM1 (transglutaminase 1)
- THSD1 (thrombospondin type 1 domain containing 1)
- TRIM29 (tripartite motif containing 29)
- TUBA4A (tubulin alpha 4a)
- TUBB6 (tubulin beta 6 class V)
- TYMP (thymidine phosphorylase)
